cotranslational protein targeting to membrane
Homo sapiens, Harmonizome dataset GO Biological Process Annotations 2023

The targeting of proteins to a membrane that occurs during translation. The transport of most secretory proteins, particularly those with more than 100 amino acids, into the endoplasmic reticulum lumen occurs in this manner, as does the import of some proteins into mitochondria. (Gene Ontology, GO_0006613)

Link: http://amigo.geneontology.org/amigo/term/GO_0006613
Set type: biological process
Association: gene-biological process associations from curated gene annotations
Measurement: association by literature curation

Genes (14):
- SRP72 (signal recognition particle 72)
- SEC61A1 (SEC61 translocon subunit alpha 1)
- SSR1 (signal sequence receptor subunit 1)
- SEC62 (SEC62 preprotein translocation factor)
- SRPRA (SRP receptor subunit alpha)
- SRP9 (signal recognition particle 9)
- ARL6IP1 (ARL6 interacting reticulophagy regulator 1)
- SSR2 (signal sequence receptor subunit 2)
- SRP14 (signal recognition particle 14)
- SEC63 (SEC63 protein translocation regulator)
- TRAM1 (translocation associated membrane protein 1)
- SRP19 (signal recognition particle 19)
- SIL1 (SIL1 nucleotide exchange factor)
- SRP54 (signal recognition particle 54)
